Gene list: p21-activated-kinases
Species: Homo sapiens
Database: Harmonizome dataset Phosphosite Textmining Biological Term Annotations
Set type: biological term
Association: protein-biological term associations by occurrence of biological term in abstracts of publications describing phosphosite on protein
Measurement: association by text-mining

Genes (115):
ABL1, AJUBA, AKT1, AR, ARHGDIA, ARHGEF2, ARHGEF7, ARPC1B, AURKA, BAD, BCL2, CALD1, CAMK2A, CASP1, CASP7, CCNE1, CDK2, CDK4, CDK6, CDKN1A, CFL1, CREB1, CRK, CTBP1, CTNNB1,
CTTN, DAPP1, DOK2, DSTN, DYNLL1, EGFR, EIF4G1, ELF3, ERBB2, ESR1, FLNA, FMR1, FOXO1, FXR1, GIT1, GIT2, GNAZ, GSK3B, H3C1, H4C1, ILK, ITGB3BP, ITGB5, JUN, KIF2C,
LIMK1, LIMK2, LMNA, MAP2K1, MAP3K1, MAP4, MAPK1, MAPK14, MAPK3, MAPK4, MAPK6, MDM2, MKNK1, MORC2, MYC, MYH10, MYL12B, MYL9, MYLK, MYO6, NET1, NF2, NOS3, PA2G4, PAK1,
PAK2, PAK3, PAK4, PAK5, PAK6, PARVA, PCBP1, PDPK1, PGAM1, PGM1, PLA2G4A, PLK1, PPP1CA, PPP1R12A, PPP1R12C, PPP1R14A, PPP2CA, PRKCZ, PRL, PTK2, PTK2B, PXN, RAF1, RAN, RB1,
RHOU, RPS6KA1, SMAD2, SNAI1, SPEN, SRC, SRF, STAT5A, STMN1, SYN1, TBCB, TNNI3, TP53, VASP, VIM
